microRNA set: dATP binding (GO:0032564)
Species: Rattus norvegicus
Database: miEAA, GO Annotations indirect mature

microRNAs (1):
rno-miR-1-3p
